Organism: Canis lupus familiaris
Source: Gene Ontology annotations
Aspect: biological process
Evidence codes: IEA electronic annotation

Genes annotated directly (1):
- SYK (spleen associated tyrosine kinase): involved in, IEA

Further genes annotated to more specific terms (4):
AVPR1B MIF PLA2G10 PLA2R1

GO term: regulation of arachidonate secretion
Any process that modulates the rate, frequency, or extent of arachidonic acid secretion, the controlled release of arachidonic acid from a cell or a tissue.
Identifier: GO:0090237
Synonyms: regulation of arachidonic acid secretion
Parent terms: is a regulation of icosanoid secretion
Regulates: regulates arachidonate secretion
Child terms with annotated genes: positive regulation of arachidonate secretion (4)
